Organism: Mus musculus
Source: Enrichr library ChEA 2022
Set type: target genes near binding peaks of a transcription factor in ChIP experiments
Resource: https://maayanlab.cloud/chea3/

Genes (330):
Rab4a, Bcl11a, Dab2, Pcdhgb5, Trim28, Ephx2, Capns1, A4galt, Pcdhga10, Kit, Ndufs6, Hmga2, Eps8l2, Lrpap1, Pou4f2, Creb3, Cwf19l2, Epha2, Hspb1, Mthfd1l, Alox5ap, Pcdhga11, Dst, Peg10, Srr,
Slc35a4, Mef2d, Igsf8, Sgce, Stat4, Rcor1, Cobl, Pa2g4, Timm17b, Dpp4, Slc6a15, Gdf3, Nat2, Lyn, Ebf1, Sh3gl2, Spred1, Stmn3, Sertad2, Ccnd1, Rpl7l1, Tle4, Map2k5, Gja1, Atp9a,
Ostf1, Mkrn1, Snurf, Gemin7, Camk1d, Emb, Usp46, Hck, Gadd45g, Tcea3, Dusp10, Trim13, Stag1, Mrpl13, Pcdhgb7, Park7, Sbk1, Pkn1, Lzts2, Brwd1, Pdk1, Ckb, Lrrc27, Prps1, Rif1,
Sfrp1, Ankmy2, Irf6, Sox2, Hexb, Plagl1, Pcdhgb6, Esrrb, Cpt1c, Anxa7, Cds2, Lims1, Lipg, Pepf, Fntb, Dgcr8, Gabpa, Tulp2, Ak3, Ahcy, Pou2f1, Map2k6, Gpa33, Dpys, Swap70,
Rpia, Exosc5, Ascl2, Kcnk5, Pipox, Gstp1, Slc38a2, Nefl, Smarcd1, Dpf3, Slc2a1, Wwtr1, Kif18a, Copz2, Zfand1, Irx2, Id2, Cdk6, Card10, Armcx1, Sh3gl1, Vav3, Ngfr, L3mbtl2, Dnpep,
Supv3l1, Ptch2, Ipmk, Fkbp4, Pdlim7, Gli1, Etv5, Id3, Alg8, Acyp2, Fos, Sh3bp4, Ndufb3, Dab1, Magi3, Coro2a, Hk2, Aph1a, Ly6e, Pik3r3, Sumo3, Clns1a, Tmem47, Dnmt3l, Igfbp2,
Rest, Prdx6, Pdgfa, Fzd5, Mbtps2, Pdgfc, Parp1, Cbx1, Helb, Pcgf6, Phtf2, Clp1, Tcf3, Mllt6, Anp32a, Ppp2r5c, Pgam1, Bcor, Lpp, Notch4, Slc7a3, Flot2, Cdx2, Slc12a4, Dusp1,
Dppa3, Dcxr, Tln1, Cdca7, Ulk1, Pold3, Mxi1, Cldn4, Mif, Atf7ip, Utf1, Lefty1, Trp53, Otx2, Gnas, Ifi30, Ptgis, Glo1, Slc25a31, Map4k4, Lrrc2, Cidea, Dusp6, Phlda1, Acp6,
Fasn, Pcdhga9, Rpl27, Ifitm2, Pcdhgc4, Il17rd, Clcn3, Tor1b, Mfap3, Spry2, Yap1, Tmsb4x, Dido1, Myo1c, Zdhhc6, Slc25a1, Commd3, Actr3b, Scarb2, Pcsk1n, Phc1, Kctd9, Foxd3, Nnat, Rnf125,
Pcdhga6, Nqo2, Adam9, Tmc6, Gng3, Snrpn, Tor2a, Upp1, Msh6, Pigo, Numa1, Elf3, Slc39a14, Pphln1, Ppp2r2c, Stmn2, Dnajc14, Tex2, Spry4, Gjb3, Cltc, Cdc50b, Tex19.1, Pmm2, Snai1,
Blcap, Ptges, Klhl5, Mthfd2, Rab5a, Myo18a, Timm10, Ier2, Slco4a1, Msx2, Gcnt2, Rtel1, Akap12, Sall4, Zmym1, Pacsin1, Pttg1ip, Sesn3, Mrpl52, Pfkp, Pcyt1b, Cripto, Lactb2, Phf6, Fbxo27,
Rab3il1, Thy1, Pax6, Gpd2, Gpc4, Fut9, Rps10, Amhr2, Psat1, Gas2l1, Pparg, Stard7, Stx1a, Rlbp1, Ptch1, Nfatc4, Fgd1, Pitx2, Slc12a7, Gprc5c, Tnfrsf19, Suox, Qprt, Pld3, Gemin5,
Sh3bgrl3, Tgfbr2, Set, Pdlim1, Mrpl36, Slc23a2, Bzw2, Dll1, Ifitm1, Arhgap1, Pura, Mtss1, Eno1, Sephs1, Tnip2, Tbc1d13, Pmaip1, Gsta4, Cuedc2, Clic1, Eras, Igf2bp3, Camkv, Nfatc2ip, Etv1,
Txnip, Spp1, Nr0b1, Rpap1, Txndc11

Set: POU5F1 18700969 ChIP-ChIP MESCs Mouse
Study: PMID:18700969
